Organism: Homo sapiens
Source: Enrichr library ARCHS4 TFs Coexp
Set type: genes whose expression correlates most with the named gene across public RNA-seq samples
Resource: http://amp.pharm.mssm.edu/archs4

Genes (299):
AC009336.19, AC010980.2, AC240274.1, ACACA, ACTN4, ADAMTSL1, ADCK2, ADCYAP1, AKT1, AKT1S1, AKT2, AL589743.1, AMH, ANKRD52, AP004290.1, ARHGAP8, ARHGDIA, ATAD3A, ATN1, ATP2A2, B4GALT2, BCAR1, BRD2, C9orf40, CACNA1H,
CAPN15, CAPNS1, CARM1, CAVIN1, CCND1, CD248, CDC42BPB, CDK16, CDKN2A, CEP170B, CHCHD2, CHTF18, CIZ1, CKAP4, CLK2, CLUH, CNOT3, COL6A1, COL6A2, COPZ2, CRTAP, CSNK1E, CTDNEP1, DDX11, DGCR5,
DLST, DLX4, DMPK, DUS1L, DVL1, DVL3, EGR3, EIF3B, EIF4G1, EMD, EME2, ENTR1, ENTREP3, EPHB3, EPN1, ERF, ERGIC1, ESRP2, FASN, FBRSL1, FBXL22, FBXO17, FGFRL1, FKBP10, FKBP4,
FOXA1, FOXC1, FOXD1, FOXK2, FOXM1, FOXRED2, FUS, GANAB, GBF1, GCN1, GREM1, GRHL2, GSE1, GSK3A, HDAC7, HDLBP, HMG20B, HNRNPL, HNRNPUL1, HOXA10, HOXA11, HOXA13, HOXA4, HOXA5, HOXB3,
HOXB4, HOXB5, HOXB6, HOXB7, HOXB8, HOXB9, HOXC10, HOXC11, HOXC13, HOXC4, HOXC5, HOXC9, HOXD10, HOXD11, HOXD13, HOXD3, HOXD4, HOXD8, HOXD9, IDUA, INPPL1, IPO7, IQGAP3, IRAK1, ISLR,
ITGBL1, JAG2, JMJD8, KAZALD1, KCTD15, KDM5C, KHSRP, KIRREL1, KLC2, KLHL17, KMT2B, KMT5A, KPNB1, LAMB2, LAMC1, LARP1, LBX1, LMNB2, LOX, LOXL1, LRP3, LRRC15, LZTS2, MANEAL, MAP2K4P1,
MAPK12, MARVELD1, MAST2, MAZ, MBD3, MDC1, MEN1, MEOX2, MMP2, MNX1, MRPL40, MSI1, MTA1, MXRA5, MXRA7, MXRA8, MYBBP1A, MYO1C, NCOR2, NDOR1, NDST1, NFE2L1, NFIC, NFIX, NHERF2,
NPDC1, NPIPA1, P4HB, PA2G4P3, PAK4, PAX9, PCGF2, PCNX3, PCOLCE, PDAP1, PIEZO1, PIK3R2, PIP5K1A, PLCG1, PLXNA1, PLXNA3, POFUT2, POLE, PPP5C, PRKACA, PRPF19, PRR22, PRRC2A, PRRC2B, PTMS,
PTPN14, RAB11FIP3, RAB1B, RABL6, RAC3, RAD23B, RECQL4, RET, RHBDF1, RHBDL1, RNF187, RP11-161H23.8, RP11-5A19.5, RP6-24A23.6, RPL30P11, SAMD11, SAMD4B, SAPCD2, SCAF1, SCARF2, SCRIB, SEC16A, SELENON, SENP3, SETD1A,
SETD7, SF3A2, SH3GLB2, SIX1, SKOR1, SLC19A2, SLC1A5, SLC22A5, SLC25A10, SLC26A1, SLC29A2, SLC2A4RG, SLC41A1, SLC4A2, SLC7A1, SLIT3, SMTN, SNAPC4, SPDEF, SPRED2, SRCAP, SREBF1, SRF, SRM, SRRM2,
SRRT, STC2, STRN4, SUPT5H, SYDE1, SYMPK, SZRD1, TANC1, TAOK2, TBC1D9B, TBX1, TBX2, TBX3, TEAD1, TEX261, TFAP2A, TNPO2, TONSL, TRAF7, TSC2, TSHZ1, TWIST1, TWIST2, U2AF2, UBALD1,
UBAP2L, UBE2M, UBE2S, UBE2Z, UBE3C, ULK1, USP35, VARS1, VASN, VDAC1P4, VEGFC, VSTM2B, WDR5, WDR62, WIZ, ZBTB12, ZEB1, ZMYND19, ZNF503, ZNF512B, ZNF598, ZNF664, ZNF703, ZNF768

Set: HOXC6 human tf ARCHS4 coexpression
